Disease: idiopathic interstitial pneumonia
Species: Xenopus tropicalis
Database: Alliance of Genome Resources disease annotations
Description: A pneumonia located in the lung parenchyma of unknown cause.
Identifier: DOID:2797
Synonyms: diffuse idiopathic pulmonary fibrosis; idiopathic fibrosing alveolitis; idiopathic interstitial pneumonias
Parent terms: is a interstitial lung disease; is a pneumonia
Child terms with annotated genes: cryptogenic organizing pneumonia (1); desquamative interstitial pneumonia (1)
Evidence codes: IEA electronic annotation

Associated genes (6):
- ctss (cathepsin S): marker via orthology, IEA based on CTSS (Hsa)
- mtor (mechanistic target of rapamycin kinase): implicated via orthology, IEA based on MTOR (Hsa)
- keap1 (kelch like ECH associated protein 1): marker via orthology, IEA based on KEAP1 (Hsa)
- LOC100494743 (intercellular adhesion molecule 5): marker via orthology, IEA based on ICAM1 (Hsa)
- LOC100494903 (intercellular adhesion molecule 5): marker via orthology, IEA based on ICAM1 (Hsa)
- il6 (interleukin 6): marker via orthology, IEA based on Il6 (Rno)

Further genes annotated to more specific terms (2):
- sftpc (surfactant, pulmonary-associated protein C)
- tnfrsf1a (TNF receptor superfamily member 1A)
